GO term: tRNA methyltransferase activator activity
Species: Saccharomyces cerevisiae S288C
Database: Gene Ontology annotations
Description: Binds to and increases the activity of a methyltransferase.
Identifier: GO:0141106
Parent terms: is a enzyme activator activity; is a methyltransferase regulator activity
Aspect: molecular function
Evidence codes: IBA biological aspect of ancestor

Genes annotated directly (1):
- TRM112 (RNA methylation protein TRM112): enables, IBA
